# TG(24:0/22:1(13Z)/20:3n6)

Organism: Homo sapiens
Source: Harmonizome dataset HMDB Metabolites of Enzymes
Set type: metabolite
Association: protein-metabolite associations by manual literature curation
Measurement: association by literature curation

Genes (34):
DGAT2, P4HB, LIPE, PNLIPRP1, CEL, PNLIP, LIPA, APOC3, PLB1, LIPF, MOGAT1, PNLIPRP2, MTTP, MOGAT2, APOE, LIPG, APOA4, CPT2, APOB, PNPLA3, CETP, CD36, MOGAT3, LPL, PNPLA4,
CPT1A, CES1, MGLL, APOA1, LIPC, SLC27A1, CPT1B, DGAT1, APOA5

Link: http://www.hmdb.ca/metabolites/HMDB47329
